Organism: Homo sapiens
Source: TransmiR v3, ChIP-seq

Level 1: binding at a predicted promoter (506):
hsa-mir-10394 hsa-mir-548o hsa-mir-3921 hsa-mir-338 hsa-mir-5093 hsa-mir-6753 hsa-mir-1228 hsa-mir-7978 hsa-mir-5188 hsa-mir-3926-2 hsa-mir-6134 hsa-mir-190a hsa-mir-6824 hsa-mir-6724-3 hsa-mir-219a-2 hsa-mir-107 hsa-mir-5703 hsa-mir-5707 hsa-mir-3119-2 hsa-mir-491 hsa-mir-5589 hsa-mir-146b hsa-mir-4787 hsa-mir-1243 hsa-mir-570
hsa-mir-4703 hsa-mir-6879 hsa-mir-25 hsa-mir-1231 hsa-mir-548c hsa-mir-1271 hsa-mir-1252 hsa-mir-4667 hsa-mir-4437 hsa-mir-27b hsa-mir-8078 hsa-mir-548f-3 hsa-mir-3194 hsa-mir-3925 hsa-mir-8485 hsa-mir-4429 hsa-mir-1180 hsa-mir-378c hsa-mir-3978 hsa-mir-3614 hsa-mir-548w hsa-mir-181d hsa-mir-4796 hsa-mir-3145 hsa-mir-495
hsa-mir-4728 hsa-mir-652 hsa-mir-6508 hsa-mir-451b hsa-mir-4495 hsa-mir-643 hsa-mir-7156 hsa-mir-3660 hsa-mir-371b hsa-mir-153-2 hsa-mir-3679 hsa-mir-1302-5 hsa-mir-3690-1 hsa-mir-1303 hsa-mir-29b-2 hsa-mir-1910 hsa-mir-3667 hsa-mir-4462 hsa-mir-12122 hsa-mir-7973-1 hsa-mir-587 hsa-mir-5191 hsa-mir-3179-3 hsa-mir-3173 hsa-mir-142
hsa-mir-557 hsa-mir-621 hsa-mir-219a-1 hsa-mir-4635 hsa-mir-7847 hsa-mir-5187 hsa-mir-6829 hsa-mir-4737 hsa-mir-22 hsa-mir-4298 hsa-mir-12133 hsa-mir-2117 hsa-mir-3156-3 hsa-mir-191 hsa-mir-5684 hsa-mir-23a hsa-mir-4756 hsa-mir-33b hsa-mir-425 hsa-mir-125b-2 hsa-mir-619 hsa-mir-6835 hsa-mir-1972-1 hsa-mir-3681 hsa-mir-7844
hsa-mir-548q hsa-mir-1208 hsa-mir-6511a-2 hsa-mir-122b hsa-mir-3198-2 hsa-mir-1245b hsa-mir-567 hsa-mir-671 hsa-mir-197 hsa-mir-4322 hsa-mir-6823 hsa-mir-106b hsa-mir-552 hsa-mir-1289-1 hsa-mir-759 hsa-mir-411 hsa-mir-1293 hsa-mir-655 hsa-mir-8069-2 hsa-mir-12136 hsa-mir-6761 hsa-mir-665 hsa-mir-4802 hsa-mir-8072 hsa-mir-6077
hsa-mir-6876 hsa-mir-7107 hsa-mir-3179-2 hsa-mir-151a hsa-mir-4508 hsa-mir-339 hsa-mir-335 hsa-mir-4491 hsa-mir-6731 hsa-mir-548i-2 hsa-mir-3169 hsa-let-7d hsa-mir-4784 hsa-mir-9898 hsa-mir-93 hsa-mir-16-1 hsa-mir-9986 hsa-mir-3193 hsa-mir-3163 hsa-mir-4799 hsa-mir-638 hsa-mir-1250 hsa-mir-1301 hsa-mir-4632 hsa-mir-10a
hsa-mir-4465 hsa-mir-149 hsa-mir-3650 hsa-mir-1537 hsa-mir-3202-1 hsa-mir-4659b hsa-mir-3188 hsa-mir-6846 hsa-mir-7854 hsa-mir-1244-1 hsa-mir-12135 hsa-mir-3152 hsa-mir-4284 hsa-mir-4638 hsa-mir-568 hsa-mir-6795 hsa-mir-7112 hsa-mir-4451 hsa-mir-3529 hsa-mir-1245a hsa-mir-3191 hsa-mir-4665 hsa-mir-10401 hsa-mir-3919 hsa-mir-6124
hsa-mir-3196 hsa-mir-4256 hsa-mir-5092 hsa-mir-1255a hsa-mir-4278 hsa-mir-4479 hsa-mir-10397 hsa-mir-6770-2 hsa-mir-10395 hsa-mir-4676 hsa-mir-10393 hsa-mir-4293 hsa-mir-365a hsa-mir-651 hsa-mir-6811 hsa-mir-6872 hsa-mir-548aw hsa-mir-1193 hsa-mir-548s hsa-mir-3174 hsa-mir-4696 hsa-mir-10525 hsa-mir-3180-2 hsa-mir-6782 hsa-mir-5690
hsa-mir-1843 hsa-mir-601 hsa-mir-3179-4 hsa-mir-489 hsa-mir-7845 hsa-mir-4310 hsa-mir-7-1 hsa-mir-663a hsa-mir-381 hsa-mir-3648-1 hsa-mir-4280 hsa-mir-6724-1 hsa-mir-5583-1 hsa-mir-3975 hsa-mir-4252 hsa-mir-6860 hsa-mir-3184 hsa-mir-6715a hsa-mir-613 hsa-mir-548z hsa-mir-7849 hsa-mir-6504 hsa-mir-3613 hsa-mir-4645 hsa-mir-1284
hsa-mir-6728 hsa-mir-1185-1 hsa-mir-4263 hsa-mir-9-2 hsa-mir-4710 hsa-mir-1302-3 hsa-mir-3059 hsa-mir-6754 hsa-mir-4520-2 hsa-mir-1302-2 hsa-mir-604 hsa-mir-4716 hsa-mir-922 hsa-mir-6801 hsa-mir-595 hsa-mir-6828 hsa-mir-4484 hsa-mir-137 hsa-mir-4257 hsa-mir-329-1 hsa-mir-365b hsa-mir-24-1 hsa-mir-548a-2 hsa-mir-6745 hsa-mir-6506
hsa-mir-4449 hsa-mir-653 hsa-mir-487b hsa-mir-5692c-2 hsa-mir-8085 hsa-mir-6716 hsa-mir-3928 hsa-mir-153-1 hsa-mir-4753 hsa-mir-5688 hsa-mir-2467 hsa-mir-6793 hsa-mir-12117 hsa-mir-4275 hsa-mir-24-2 hsa-mir-12118 hsa-mir-6132 hsa-mir-139 hsa-mir-658 hsa-mir-6512 hsa-mir-548v hsa-mir-3649 hsa-mir-6515 hsa-mir-3176 hsa-mir-193b
hsa-mir-603 hsa-mir-549a hsa-mir-5194 hsa-mir-23b hsa-mir-12125 hsa-mir-1258 hsa-mir-3143 hsa-mir-6730 hsa-mir-4522 hsa-mir-584 hsa-mir-6076 hsa-mir-6842 hsa-mir-380 hsa-mir-486-1 hsa-mir-9500 hsa-mir-3182 hsa-mir-7-3 hsa-mir-1234 hsa-mir-6825 hsa-mir-4260 hsa-mir-451a hsa-mir-200c hsa-mir-3688-2 hsa-mir-649 hsa-mir-3155a
hsa-mir-11399 hsa-mir-6732 hsa-mir-574 hsa-mir-4289 hsa-mir-6069 hsa-mir-657 hsa-mir-222 hsa-mir-4492 hsa-mir-7976 hsa-mir-889 hsa-mir-4779 hsa-mir-563 hsa-mir-874 hsa-mir-8082 hsa-mir-5696 hsa-mir-7150 hsa-mir-3646 hsa-mir-1185-2 hsa-mir-4519 hsa-mir-4440 hsa-mir-1302-9 hsa-mir-10526 hsa-mir-10396a hsa-mir-6717 hsa-mir-548ax
hsa-mir-3929 hsa-mir-3181 hsa-mir-3179-1 hsa-mir-1197 hsa-mir-4746 hsa-mir-6529 hsa-mir-494 hsa-mir-99a hsa-mir-6724-4 hsa-mir-551a hsa-mir-4483 hsa-mir-5004 hsa-mir-3132 hsa-mir-6799 hsa-mir-384 hsa-mir-6741 hsa-mir-5698 hsa-mir-885 hsa-mir-3131 hsa-mir-6724-2 hsa-mir-4754 hsa-mir-6809 hsa-mir-128-2 hsa-mir-5087 hsa-mir-4528
hsa-mir-661 hsa-mir-8058 hsa-mir-620 hsa-mir-12128 hsa-mir-10396b hsa-let-7c hsa-mir-4999 hsa-mir-29c hsa-mir-3606 hsa-mir-3142 hsa-mir-379 hsa-mir-6073 hsa-mir-6800 hsa-mir-6756 hsa-mir-12116 hsa-mir-12115 hsa-mir-4773-2 hsa-mir-3927 hsa-mir-7846 hsa-mir-4660 hsa-mir-4761 hsa-mir-3126 hsa-mir-8084 hsa-mir-7706 hsa-mir-221
hsa-mir-9903 hsa-mir-4733 hsa-mir-544a hsa-mir-5197 hsa-mir-342 hsa-mir-4530 hsa-mir-6794 hsa-mir-5088 hsa-mir-4726 hsa-mir-4669 hsa-mir-7977 hsa-mir-3913-2 hsa-mir-6810 hsa-mir-8075 hsa-mir-4470 hsa-mir-212 hsa-mir-4518 hsa-mir-181c hsa-mir-211 hsa-mir-3123 hsa-mir-4785 hsa-mir-3183 hsa-mir-4439 hsa-mir-4776-2 hsa-mir-7159
hsa-mir-1237 hsa-mir-3605 hsa-mir-1184-1 hsa-mir-6830 hsa-mir-9-1 hsa-mir-325 hsa-mir-6081 hsa-mir-6082 hsa-mir-15a hsa-mir-4712 hsa-mir-4441 hsa-mir-3125 hsa-mir-6505 hsa-mir-5700 hsa-mir-492 hsa-mir-4736 hsa-mir-4690 hsa-mir-3159 hsa-mir-6859-2 hsa-mir-141 hsa-mir-5683 hsa-mir-125b-1 hsa-mir-329-2 hsa-mir-4725 hsa-mir-132
hsa-mir-938 hsa-mir-1302-10 hsa-mir-4420 hsa-mir-8066 hsa-mir-6796 hsa-mir-4640 hsa-mir-548g hsa-mir-554 hsa-mir-3200 hsa-mir-6090 hsa-mir-3665 hsa-mir-5189 hsa-mir-3675 hsa-mir-323a hsa-mir-337 hsa-mir-6738 hsa-mir-4706 hsa-mir-4650-1 hsa-mir-10523 hsa-mir-5571 hsa-mir-4261 hsa-mir-539 hsa-let-7f-1 hsa-mir-422a hsa-mir-3685
hsa-mir-3615 hsa-mir-6510 hsa-mir-3663 hsa-mir-4425 hsa-mir-8067 hsa-mir-6746 hsa-mir-4531 hsa-mir-4732 hsa-mir-543 hsa-mir-4464 hsa-mir-4758 hsa-mir-4276 hsa-mir-6777 hsa-mir-2682 hsa-mir-3680-2 hsa-mir-331 hsa-mir-3657 hsa-mir-758 hsa-mir-378h hsa-mir-4503 hsa-mir-7973-2 hsa-mir-1305 hsa-mir-3124 hsa-mir-564 hsa-mir-3190
hsa-mir-6513 hsa-mir-11401 hsa-mir-6887 hsa-mir-12119 hsa-mir-4757 hsa-mir-27a hsa-mir-4259 hsa-mir-4678 hsa-mir-1538 hsa-mir-8069-1 hsa-mir-5587 hsa-mir-5787 hsa-mir-548aq hsa-mir-7702 hsa-mir-4734 hsa-mir-4687 hsa-mir-3661 hsa-mir-3148 hsa-mir-101-2 hsa-mir-146a hsa-mir-3648-2 hsa-mir-3913-1 hsa-mir-3178 hsa-mir-330 hsa-mir-299
hsa-mir-144 hsa-let-7a-1 hsa-mir-629 hsa-mir-4672 hsa-mir-10398 hsa-mir-4748

Level 2: binding at a promoter supported by high-throughput data (352):
hsa-mir-6723, hsa-mir-4730, hsa-mir-6866, hsa-mir-3654, hsa-mir-6784, hsa-mir-4755, hsa-mir-6771, hsa-mir-6852, hsa-mir-5695, hsa-mir-4438, hsa-mir-1292, hsa-mir-4714, hsa-mir-1296, hsa-mir-581, hsa-mir-3064, hsa-mir-3655, hsa-mir-4434, hsa-mir-3146, hsa-mir-3121, hsa-mir-320e, hsa-mir-6873, hsa-mir-6785, hsa-mir-7850, hsa-mir-320a, hsa-mir-3162,
hsa-mir-6798, hsa-mir-6501, hsa-mir-3607, hsa-mir-3922, hsa-mir-2276, hsa-let-7f-2, hsa-mir-5091, hsa-mir-378j, hsa-mir-614, hsa-mir-6733, hsa-mir-1294, hsa-mir-6853, hsa-mir-4750, hsa-mir-6752, hsa-mir-6070, hsa-mir-1539, hsa-mir-301b, hsa-mir-6843, hsa-mir-4639, hsa-mir-647, hsa-mir-1254-1, hsa-mir-3677, hsa-mir-4448, hsa-mir-588, hsa-mir-5047,
hsa-mir-15b, hsa-mir-3115, hsa-mir-6762, hsa-mir-4651, hsa-mir-5089, hsa-mir-6890, hsa-mir-637, hsa-mir-597, hsa-mir-7161, hsa-mir-548d-1, hsa-mir-583, hsa-mir-4765, hsa-mir-4459, hsa-mir-625, hsa-mir-6803, hsa-mir-4304, hsa-mir-5692b, hsa-mir-4659a, hsa-mir-6755, hsa-mir-3150a, hsa-mir-30b, hsa-mir-5582, hsa-mir-6840, hsa-mir-6861, hsa-mir-4768,
hsa-mir-4749, hsa-mir-3651, hsa-mir-630, hsa-mir-5006, hsa-mir-6727, hsa-mir-4804, hsa-mir-6789, hsa-mir-6827, hsa-mir-1290, hsa-mir-4803, hsa-mir-6516, hsa-mir-6786, hsa-mir-4482, hsa-mir-6855, hsa-mir-7113, hsa-mir-1236, hsa-mir-3618, hsa-mir-6812, hsa-mir-6735, hsa-mir-4258, hsa-mir-555, hsa-mir-32, hsa-mir-1227, hsa-mir-1229, hsa-mir-2278,
hsa-mir-6886, hsa-mir-1255b-2, hsa-mir-3157, hsa-mir-6769a, hsa-mir-4307, hsa-mir-6834, hsa-mir-548aa-2, hsa-mir-1306, hsa-mir-3128, hsa-mir-544b, hsa-mir-611, hsa-mir-4685, hsa-mir-3160-1, hsa-mir-6884, hsa-mir-877, hsa-mir-639, hsa-mir-1288, hsa-mir-4506, hsa-mir-4453, hsa-mir-4684, hsa-mir-6797, hsa-mir-6791, hsa-mir-148b, hsa-mir-4781, hsa-mir-6817,
hsa-mir-3134, hsa-mir-6125, hsa-mir-767, hsa-mir-6781, hsa-mir-215, hsa-mir-4511, hsa-mir-1179, hsa-mir-6856, hsa-mir-26a-2, hsa-mir-6859-3, hsa-mir-4769, hsa-mir-4458, hsa-mir-6816, hsa-mir-96, hsa-mir-641, hsa-mir-6804, hsa-mir-100, hsa-mir-5010, hsa-mir-3140, hsa-mir-5090, hsa-mir-3136, hsa-mir-3684, hsa-mir-3165, hsa-mir-105-1, hsa-mir-7851,
hsa-mir-6862-1, hsa-mir-6806, hsa-mir-558, hsa-mir-4745, hsa-mir-6760, hsa-mir-4727, hsa-mir-4663, hsa-mir-3664, hsa-mir-1226, hsa-mir-103a-1, hsa-mir-640, hsa-mir-548u, hsa-mir-6878, hsa-mir-4738, hsa-mir-4775, hsa-mir-98, hsa-mir-548o-2, hsa-mir-548at, hsa-mir-3189, hsa-mir-3122, hsa-mir-199a-2, hsa-mir-6748, hsa-mir-943, hsa-mir-4467, hsa-mir-4485,
hsa-mir-7-2, hsa-mir-194-1, hsa-mir-7111, hsa-mir-4326, hsa-mir-3942, hsa-mir-8055, hsa-mir-5001, hsa-mir-6776, hsa-mir-940, hsa-mir-4523, hsa-mir-761, hsa-mir-324, hsa-mir-155, hsa-mir-3656, hsa-mir-4647, hsa-mir-933, hsa-mir-4435-1, hsa-mir-6859-1, hsa-mir-5009, hsa-mir-3691, hsa-mir-4793, hsa-mir-6737, hsa-mir-124-3, hsa-mir-711, hsa-mir-4782,
hsa-mir-1908, hsa-mir-593, hsa-mir-6133, hsa-mir-6831, hsa-mir-578, hsa-mir-1825, hsa-mir-7109, hsa-mir-4695, hsa-mir-138-1, hsa-mir-586, hsa-mir-616, hsa-mir-4444-1, hsa-mir-4655, hsa-mir-320b-2, hsa-mir-648, hsa-mir-4512, hsa-mir-760, hsa-mir-3662, hsa-mir-6849, hsa-mir-5706, hsa-mir-5702, hsa-mir-214, hsa-mir-6775, hsa-mir-6848, hsa-mir-589,
hsa-mir-140, hsa-mir-3945, hsa-mir-6749, hsa-mir-1181, hsa-mir-33a, hsa-mir-7114, hsa-mir-210, hsa-mir-4691, hsa-mir-1914, hsa-mir-935, hsa-mir-6822, hsa-mir-1287, hsa-mir-3192, hsa-let-7a-2, hsa-mir-6739, hsa-mir-3909, hsa-mir-4642, hsa-mir-6832, hsa-mir-636, hsa-mir-1343, hsa-mir-6772, hsa-mir-30c-1, hsa-mir-4699, hsa-mir-4773-1, hsa-mir-548l,
hsa-mir-2110, hsa-mir-580, hsa-mir-6802, hsa-mir-548e, hsa-mir-4515, hsa-mir-6894, hsa-mir-30e, hsa-mir-6889, hsa-mir-6857, hsa-mir-301a, hsa-mir-3611, hsa-mir-2116, hsa-mir-2277, hsa-mir-2355, hsa-mir-937, hsa-mir-6079, hsa-mir-4461, hsa-mir-6865, hsa-mir-6766, hsa-mir-3177, hsa-mir-361, hsa-mir-762, hsa-mir-4295, hsa-mir-553, hsa-mir-4764,
hsa-mir-6743, hsa-let-7g, hsa-mir-635, hsa-mir-375, hsa-mir-6864, hsa-mir-5591, hsa-mir-3153, hsa-mir-6514, hsa-mir-1322, hsa-mir-1304, hsa-mir-5697, hsa-mir-766, hsa-mir-4723, hsa-mir-4435-2, hsa-mir-6895, hsa-mir-3130-2, hsa-mir-1909, hsa-mir-559, hsa-mir-7106, hsa-mir-4496, hsa-mir-6844, hsa-mir-8077, hsa-mir-659, hsa-mir-1278, hsa-mir-627,
hsa-mir-6850, hsa-mir-4751, hsa-mir-4720, hsa-mir-6758, hsa-mir-1307, hsa-mir-6807, hsa-mir-186, hsa-mir-183, hsa-mir-130b, hsa-mir-423, hsa-mir-30d, hsa-mir-4498, hsa-mir-6875, hsa-mir-6893, hsa-mir-4744, hsa-mir-6847, hsa-mir-4721, hsa-mir-7705, hsa-mir-3158-1, hsa-mir-182, hsa-mir-6874, hsa-mir-598, hsa-mir-6750, hsa-mir-5094, hsa-mir-126,
hsa-mir-1302-11, hsa-mir-6877, hsa-mir-632, hsa-mir-612, hsa-mir-562, hsa-mir-105-2, hsa-mir-3652, hsa-mir-21, hsa-mir-4786, hsa-mir-4658, hsa-mir-6759, hsa-mir-4646, hsa-mir-6783, hsa-mir-4771-2, hsa-mir-1285-1, hsa-mir-3620, hsa-mir-499a, hsa-mir-6719, hsa-mir-454, hsa-mir-16-2, hsa-mir-3137, hsa-mir-6862-2, hsa-mir-3150b, hsa-mir-6892, hsa-mir-6751,
hsa-mir-939, hsa-mir-4657

Transcription factor: JUND (JunD proto-oncogene, AP-1 transcription factor subunit)
